Organism: Mus musculus
Source: Enrichr library MGI Mammalian Phenotype 2017
Set type: genes associated with a phenotype

Genes (76):
Runx3, Igf1r, Fgf18, Tmco1, Mia3, Dhrs3, Pds5b, Plk2, P3h1, Evc, Pex7, Mmp9, Slc34a1, Casr, Phf20, Utf1, Mmp13, Gli2, Ror2, Cdkn1c, En1, Tshr, Smpd3, Gja1, Fgfr3,
Dlx5, Npr3, Mgat2, Chuk, Flnb, Dmp1, Cilk1, Erf, Casp3, Col1a1, Runx2, Gsk3b, Twsg1, Nipbl, Nfix, Ndst1, Ryr1, Lmnb1, Prrx1, Itgb1bp1, Lrp6, Pkdcc, Bmpr2, Usp1, Foxc1,
Mmp14, Fosl2, Crebbp, Rpl29, Pappa, Lnpk, Fuz, Gdf5, Tab1, Prlr, Sp3, Igf2, Cbfb, Hspg2, Tent5a, Prdm5, Irf6, Fgfr2, Wnt5a, Dusp6, Pax8, Bmp7, Hells, Hoxd13, Gskip,
Lrp5

Set: MP:0000060 delayed bone ossification
